Structure: intermediate cell layer of ventral pelvic urethra of female
Species: Mus musculus
Database: Alliance of Genome Resources curated wild-type expression
Identifier: EMAPA:32305
Parent terms: part of epithelium of ventral pelvic urethra of female; part of intermediate cell layer of pelvic urethra of female
Aspect: anatomical structure

Genes expressed here (39):
- Amhr2 (anti-Mullerian hormone type 2 receptor): (TS25, RNA in situ); (TS25, RNA in situ) PMID:21905163
- Baz2a (bromodomain adjacent to zinc finger domain, 2A): (TS25, RNA in situ) PMID:21905163; (TS25, RNA in situ)
- Cd24a (CD24a antigen): (TS25, RNA in situ) PMID:21905163; (TS25, RNA in situ)
- Cdh1 (cadherin 1): (TS25, RNA in situ); (TS25, RNA in situ) PMID:21905163
- Dnmt1 (DNA methyltransferase 1): (TS24, RNA in situ); (TS28, RNA in situ); 2 more
- Dnmt3a (DNA methyltransferase 3A): (TS26, RNA in situ); (TS27, RNA in situ); 5 more
- Dnmt3b (DNA methyltransferase 3B): (TS25, RNA in situ) PMID:21905163; (TS25, RNA in situ); 2 more
- Eaf2 (ELL associated factor 2): (TS25, RNA in situ) PMID:21905163; (TS25, RNA in situ)
- Esrrg (estrogen-related receptor gamma): (TS25, RNA in situ); (TS25, RNA in situ) PMID:21905163
- Fgf9 (fibroblast growth factor 9): (TS25, RNA in situ); (TS25, RNA in situ) PMID:21905163
- Grhl2 (grainyhead like transcription factor 2): (TS25, RNA in situ) PMID:21905163; (TS25, RNA in situ)
- Ilf3 (interleukin enhancer binding factor 3): (TS25, RNA in situ) PMID:21905163; (TS25, RNA in situ)
- Jag1 (jagged 1): (TS25, RNA in situ); (TS25, RNA in situ) PMID:21905163
- Kdm1a (lysine (K)-specific demethylase 1A): (TS28, RNA in situ); (TS24, RNA in situ); 5 more
- Kit (Kit proto-oncogene receptor tyrosine kinase): (TS25, RNA in situ); (TS25, RNA in situ) PMID:21905163
- Kremen1 (kringle containing transmembrane protein 1): (TS25, RNA in situ); (TS25, RNA in situ) PMID:21905163
- Krt20 (keratin 20): (TS25, RNA in situ); (TS25, RNA in situ) PMID:21905163
- Krt7 (keratin 7): (TS25, RNA in situ); (TS25, RNA in situ) PMID:21905163
- Lrp5 (low density lipoprotein receptor-related protein 5): (TS25, RNA in situ) PMID:21905163; (TS25, RNA in situ)
- Lrp6 (low density lipoprotein receptor-related protein 6): (TS25, RNA in situ) PMID:21905163
- Mbd2 (methyl-CpG binding domain protein 2): (TS24, RNA in situ); (TS26, RNA in situ); 2 more
- Mif (macrophage migration inhibitory factor (glycosylation-inhibiting factor)): (TS25, RNA in situ) PMID:21905163; (TS25, RNA in situ)
- Pelo (pelota mRNA surveillance and ribosome rescue factor): (TS25, RNA in situ); (TS25, RNA in situ) PMID:21905163
- Ptk2 (PTK2 protein tyrosine kinase 2): (TS25, RNA in situ) PMID:21905163; (TS25, RNA in situ)
- Rac1 (Rac family small GTPase 1): (TS25, RNA in situ) PMID:21905163; (TS25, RNA in situ)
- Rgs5 (regulator of G-protein signaling 5): (TS25, RNA in situ) PMID:21905163; (TS25, RNA in situ)
- Rspo1 (R-spondin 1): (TS25, RNA in situ)
- Sema3c (sema domain, immunoglobulin domain (Ig), short basic domain, secreted, (semaphorin) 3C): (TS25, RNA in situ)
- Snai3 (snail family zinc finger 3): (TS25, RNA in situ); (TS25, RNA in situ) PMID:21905163
- Sprr1a (small proline-rich protein 1A): (TS25, RNA in situ) PMID:21905163; (TS25, RNA in situ)
- Srd5a2 (steroid 5 alpha-reductase 2): (TS25, RNA in situ) PMID:21905163; (TS25, RNA in situ)
- Tmprss2 (transmembrane protease, serine 2): (TS25, RNA in situ) PMID:21905163
- Upk1b (uroplakin 1B): (TS25, RNA in situ) PMID:21905163; (TS25, RNA in situ)
- Wdr77 (WD repeat domain 77): (TS25, RNA in situ); (TS25, RNA in situ) PMID:21905163
- Wnt16 (WNT family member 16): (TS25, RNA in situ)
- Wnt2b (wingless-type MMTV integration siteWNT): (TS25, RNA in situ)
- Wnt3a (WNT family member 3A): (TS25, RNA in situ)
- Wnt4 (WNT family member 4): (TS25, RNA in situ)
- Wnt7b (WNT family member 7B): (TS25, RNA in situ)
